Organism: Homo sapiens
Source: Harmonizome dataset COSMIC Cell Line Gene CNV Profiles
Set type: cell line
Association: gene-cell line associations by copy number variation of gene across cell lines
Measurement: copy number variation by microarray

High copy number (38):
- ABCA10 (ATP binding cassette subfamily A member 10)
- ABCA5 (ATP binding cassette subfamily A member 5)
- MAP2K6 (mitogen-activated protein kinase kinase 6)
- KCNJ2-AS1 (KCNJ2 antisense RNA 1)
- KCNJ16 (potassium inwardly rectifying channel subfamily J member 16)
- KANSL1-AS1 (KANSL1 antisense RNA 1)
- KCNJ2 (potassium inwardly rectifying channel subfamily J member 2)
- KANSL1 (KAT8 regulatory NSL complex subunit 1)
- NDUFS8 (NADH:ubiquinone oxidoreductase core subunit S8)
- MIR4691 (microRNA 4691)
- TCIRG1 (T cell immune regulator 1, ATPase H+ transporting V0 subunit a3)
- ALDH3B1 (aldehyde dehydrogenase 3 family member B1)
- UNC93B1 (unc-93B1 regulator of TLR signaling)
- CHKA (choline kinase alpha)
- C11orf24 (chromosome 11 open reading frame 24)
- KMT5B (lysine methyltransferase 5B)
- LRP5 (LDL receptor related protein 5)
- GAL (galanin and GMAP prepropeptide)
- TESMIN (testis expressed metallothionein like protein)
- CPT1A (carnitine palmitoyltransferase 1A)
- MRPL21 (mitochondrial ribosomal protein L21)
- IGHMBP2 (immunoglobulin mu DNA binding protein 2)
- MRGPRD (MAS related GPR family member D)
- MRGPRF (MAS related GPR family member F)
- TPCN2 (two pore segment channel 2)
- MIR548K (microRNA 548k)
- FADD (Fas associated via death domain)
- MYEOV (myeloma overexpressed)
- PPFIA1 (PPFI scaffold protein A1)
- ANO1 (anoctamin 1)
- FGF3 (fibroblast growth factor 3)
- CTTN (cortactin)
- FGF4 (fibroblast growth factor 4)
- FGF19 (fibroblast growth factor 19)
- CCND1 (cyclin D1)
- LTO1 (LTO1 maturation factor of ABCE1)
- PPP6R3 (protein phosphatase 6 regulatory subunit 3)
- SHANK2 (SH3 and multiple ankyrin repeat domains 2)

Low copy number (18):
- RNASE3 (ribonuclease A family member 3)
- MIR4534 (microRNA 4534)
- SOX10 (SRY-box transcription factor 10)
- C22orf23 (chromosome 22 open reading frame 23)
- POLR2F (RNA polymerase II, I and III subunit F)
- MORN1 (MORN repeat containing 1)
- LOC100129534 (small nuclear ribonucleoprotein polypeptide N pseudogene)
- RNASE2CP (ribonuclease A family member 2C, pseudogene)
- RNASE2 (ribonuclease A family member 2)
- PSG7 (pregnancy specific beta-1-glycoprotein 7)
- PSG10P (pregnancy specific beta-1-glycoprotein 10, pseudogene)
- PSG1 (pregnancy specific beta-1-glycoprotein 1)
- PSG3 (pregnancy specific beta-1-glycoprotein 3)
- PSG11 (pregnancy specific beta-1-glycoprotein 11)
- LOC100289650
- MIR4509-1 (microRNA 4509-1)
- PSG6 (pregnancy specific beta-1-glycoprotein 6)
- OR51A4 (olfactory receptor family 51 subfamily A member 4)

Set: TK10
TK-10 was derived from a specimen of primary RCC obtained following a left radical nephrectomy in a 43-year-old male on August 21, 1980. (BRENDA Tissue and Enzyme Source Ontology, BTO_0004283)
